# elongin complex

Organism: Schizosaccharomyces pombe
Source: Gene Ontology annotations
Aspect: cellular component
Evidence codes: IBA biological aspect of ancestor; IEA electronic annotation; ISO sequence orthology

A transcription elongation factor complex that suppresses RNA polymerase II pausing, and may act by promoting proper alignment of the 3'-end of nascent transcripts with the polymerase catalytic site. Consists of a transcriptionally active Elongin A subunit (about 100 kDa) and two smaller Elongin B (about 18 kDa) and Elongin C (about 15 kDa) subunits.

Genes annotated directly (2):
- elc1 (elongin C): part of, IBA
- pof4 (putative elongin-A Pof4): part of, IEA; ISO

Identifier: GO:0070449
Synonyms: elongin (SIII) complex; transcription elongation factor SIII complex; transcription factor B (SIII) complex
Parent terms: is a transcription elongation factor complex
